Organism: Homo sapiens
Source: Enrichr library GeDiPNet 2023
Set type: genes associated with a disease
Resource: http://gedipnet.bicnirrh.res.in/

Genes (9):
- CAMKMT (calmodulin-lysine N-methyltransferase)
- FDX2 (ferredoxin 2)
- IL1A (interleukin 1 alpha)
- IL1B (interleukin 1 beta)
- IL6 (interleukin 6)
- MT-TW (mitochondrially encoded tRNA tryptophan)
- RRM2B (ribonucleotide reductase regulatory TP53 inducible subunit M2B)
- TNF (tumor necrosis factor)
- VDAC1 (voltage dependent anion channel 1)

Set: Luft Disease
